Disease: glioblastoma proneural subtype
Species: Danio rerio
Database: Alliance of Genome Resources disease annotations
Description: A glioblastoma that is characterized by IDH1 and p53 mutations and Platelet Derived Growth Factor A amplification.
Identifier: DOID:0050804
Parent terms: is a glioblastoma
Evidence codes: IEA electronic annotation

Associated genes (1):
- rb1 (retinoblastoma 1): marker via orthology, IEA based on RB1 (Hsa)
